Hypertrophic Cicatrix
Rattus norvegicus, Rat Genome Database disease ontology annotations

An elevated scar, resembling a KELOID, but which does not spread into surrounding tissues. It is formed by enlargement and overgrowth of cicatricial tissue and regresses spontaneously.

Identifier: DOID:9007436
Synonyms: Hypertrophic Cicatrices; Hypertrophic Scar; Hypertrophic Scars
Parent terms: is a Cicatrix
Evidence codes: IEP expression pattern; ISO sequence orthology

Genes annotated directly (5):
- Mir494 (microRNA 494): ISO PMID:31069607
- Hes1 (hes family bHLH transcription factor 1): treatment, IEP PMID:34320121
- Notch1 (notch receptor 1): treatment, IEP PMID:34320121
- Notch4 (notch receptor 4): treatment, IEP PMID:34320121
- Smad3 (SMAD family member 3): treatment, IEP PMID:34320121
